# GOMF_HEMOGLOBIN_BINDING

Organism: Mus musculus
Source: MSigDB 2026.2.Mm, GO molecular function

hemoglobin binding

Members (9):
- Ahsp (alpha hemoglobin stabilizing protein)
- Cubn (cubilin)
- Hbb-bh1 (hemoglobin Z, beta-like embryonic chain)
- Hbb-bh2 (hemoglobin beta, bh2)
- Hbb-bs (hemoglobin, beta adult s chain)
- Hbb-y (hemoglobin Y, beta-like embryonic chain)
- Hp (haptoglobin)
- Lrp2 (low density lipoprotein receptor-related protein 2)
- Slc4a1 (solute carrier family 4 (anion exchanger), member 1)

Exact source: GO:0030492
